# IL1B

Organism: Homo sapiens
Source: miEAA, TransmiR Transcription factors precursor

microRNAs (2):
hsa-mir-146a hsa-mir-21
